Organism: Homo sapiens
Source: miEAA, GO Annotations indirect mature

microRNAs (149):
hsa-let-7a-5p hsa-let-7b-5p hsa-let-7c-5p hsa-let-7d-5p hsa-miR-1-3p hsa-miR-101-3p hsa-miR-103a-3p hsa-miR-106a-3p hsa-miR-107 hsa-miR-1184 hsa-miR-1237-5p hsa-miR-1263 hsa-miR-128-3p hsa-miR-1294 hsa-miR-1301-3p hsa-miR-130a-3p hsa-miR-130b-3p hsa-miR-1468-3p hsa-miR-148a-3p hsa-miR-148a-5p hsa-miR-148b-3p hsa-miR-149-3p hsa-miR-152-3p hsa-miR-154-5p hsa-miR-15a-5p
hsa-miR-15b-5p hsa-miR-16-2-3p hsa-miR-16-5p hsa-miR-18a-5p hsa-miR-1908-5p hsa-miR-192-5p hsa-miR-195-3p hsa-miR-195-5p hsa-miR-19a-3p hsa-miR-19b-3p hsa-miR-200a-3p hsa-miR-205-5p hsa-miR-21-5p hsa-miR-215-5p hsa-miR-216a-5p hsa-miR-218-5p hsa-miR-221-3p hsa-miR-222-3p hsa-miR-296-3p hsa-miR-29a-3p hsa-miR-29c-3p hsa-miR-301a-3p hsa-miR-301b-3p hsa-miR-30a-5p hsa-miR-30d-5p
hsa-miR-31-3p hsa-miR-3180 hsa-miR-3180-3p hsa-miR-3196 hsa-miR-328-5p hsa-miR-3606-3p hsa-miR-3613-3p hsa-miR-3666 hsa-miR-3689d hsa-miR-371a-5p hsa-miR-371b-5p hsa-miR-372-5p hsa-miR-373-5p hsa-miR-374a-5p hsa-miR-376a-5p hsa-miR-377-5p hsa-miR-382-5p hsa-miR-3928-3p hsa-miR-3973 hsa-miR-425-5p hsa-miR-4271 hsa-miR-4282 hsa-miR-4290 hsa-miR-4295 hsa-miR-4316
hsa-miR-4321 hsa-miR-4488 hsa-miR-452-3p hsa-miR-4537 hsa-miR-454-3p hsa-miR-455-3p hsa-miR-4660 hsa-miR-4677-3p hsa-miR-4697-5p hsa-miR-4705 hsa-miR-4706 hsa-miR-4716-3p hsa-miR-4725-3p hsa-miR-4728-5p hsa-miR-4749-5p hsa-miR-4762-5p hsa-miR-4781-5p hsa-miR-497-5p hsa-miR-498-5p hsa-miR-5008-3p hsa-miR-5047 hsa-miR-505-3p hsa-miR-513a-3p hsa-miR-513c-3p hsa-miR-519a-3p
hsa-miR-519b-3p hsa-miR-519c-3p hsa-miR-520g-3p hsa-miR-520h hsa-miR-548aj-5p hsa-miR-548aw hsa-miR-548f-5p hsa-miR-548g-5p hsa-miR-548x-5p hsa-miR-5701 hsa-miR-581 hsa-miR-582-5p hsa-miR-586 hsa-miR-607 hsa-miR-6086 hsa-miR-6134 hsa-miR-616-5p hsa-miR-625-5p hsa-miR-649 hsa-miR-6499-3p hsa-miR-6516-5p hsa-miR-663a hsa-miR-6737-3p hsa-miR-6777-5p hsa-miR-6780b-5p
hsa-miR-6785-5p hsa-miR-6787-5p hsa-miR-6794-5p hsa-miR-6800-5p hsa-miR-6816-5p hsa-miR-6825-5p hsa-miR-6851-5p hsa-miR-6868-3p hsa-miR-6872-3p hsa-miR-6880-5p hsa-miR-6883-5p hsa-miR-6885-5p hsa-miR-6889-3p hsa-miR-6889-5p hsa-miR-6892-3p hsa-miR-7156-3p hsa-miR-7157-3p hsa-miR-760 hsa-miR-7847-3p hsa-miR-7854-3p hsa-miR-8069 hsa-miR-8485 hsa-miR-9-5p hsa-miR-98-5p

microRNA set: ribonuclease III activity (GO:0004525)
